Cell type: Neutrophil, kidney
Species: Homo sapiens
Database: Human Reference Atlas ASCT+B tables
Located in: Interstitium
Organ: kidney
References: https://doi.org/10.1101/2021.07.28.454201; https://doi.org/10.1016/j.exphem.2016.10.008; https://doi.org/10.1038/s41586-020-2941-1; https://doi.org/10.1172/jci.insight.133267; https://doi.org/10.1126/science.aat5031

Gene markers (4):
CSF3R FCGR3B S100A8 S100A9

Protein markers (1):
MPO
